# cellular response to ATP (GO:0071318)

Organism: Rattus norvegicus
Source: miEAA, GO Annotations indirect mature

microRNAs (3):
rno-miR-1-3p, rno-miR-190a-5p, rno-miR-27b-3p
